Compound: PD231024
Species: Homo sapiens
Database: Probes & Drugs

Targets (4):
- ALDH1A1 (aldehyde dehydrogenase 1 family member A1): biochemical pActivity 4.8
- MAPT (microtubule associated protein tau): biochemical pActivity 4.65
- AMPC: biochemical pActivity 4.05
- FFP: biochemical pActivity 6.0
